ATF6B (Homo sapiens): relations recorded in MSigDB transcription factor motif sets

ATF6B has its expression controlled by ELK1; MAZ; PCBP1; SP1.